Organism: Homo sapiens
Source: Harmonizome dataset Guide to Pharmacology Chemical Ligands of Receptors
Set type: ligand (chemical)
Association: receptor-ligand (chemical) associations by expert curation
Measurement: association by literature curation

Genes (1):
- MMP8 (matrix metallopeptidase 8)

Gene set: doxycycline
Tetracycline in which the 5beta-hydrogen is replaced by a hydroxy group, while the 6alpha-hydroxy group is replaced by hydrogen. A semi-synthetic tetracycline antibiotic, it is used to inhibit bacterial protein synthesis and treat non-gonococcal urethritis and cervicitis, exacerbations of bronchitis in patients with chronic obstructive pulmonary disease (COPD), and adult periodontitis. (Chemical Entities of Biological Interest Ontology, CHEBI_50845)
Link: http://www.guidetopharmacology.org/GRAC/LigandDisplayForward?ligandId=6464
